Organism: Homo sapiens
Source: Harmonizome dataset WikiPathways Pathways 2024
Set type: pathway
Association: protein-pathway associations from curated pathways
Measurement: association by literature curation

Genes (54):
ADAM17, AKT1, APH1A, APH1B, CIRSR, CUL1, DLL1, DLL3, DLL4, DTX1, EP300, FBXW7, FHL1, GSK3B, HDAC1, HDAC2, HES1, HES5, HES6, HEY2, ITCH, JAG1, JAG2, JAK2, LCK,
MAGEA1, MAML1, MAML2, MAML3, MTOR, NCOR1, NCOR2, NCSTN, NFKB1, NOTCH1, NOTCH2, NOTCH3, NOTCH4, NUMB, NUMBL, PIK3R1, PIK3R2, PSEN1, PSEN2, PSENEN, RBPJ, RING1, SAP30, SKP1, SNW1,
SPEN, SRC, STAT3, TLE1

Gene set: Notch signaling
Link: https://www.wikipathways.org/pathways/WP61.html
